Relations of Homo sapiens SUOX in MSigDB transcription factor motif sets, through Pathway Commons

SUOX has its expression controlled by HNF1A; JUN; LEF1; PAX4.